Organism: Homo sapiens
Source: Harmonizome dataset CCLE Cell Line Proteomics
Set type: cell line
Association: gene-cell line associations by differential expression of genes across cell lines
Measurement: protein expression by mass spectrometry

Genes (356):
SEC22A, IGFBP4, SLC25A16, ZFAND2B, PPP6R2, ABCF3, CHRAC1, HIRA, CKMT2, HLA-B, SNAPC4, GAP43, BRD9, SLC7A1, LRCH3, MLF2, PTGR1, CFAP100, EMC4, HPS3, ELP6, CEP55, DOCK11, DYNLT3, IKBKB,
GABPB1, BBX, CBR3, CDC20, SLC2A3, NAP1L4, ARL6IP5, HAT1, CDC25C, MRNIP, CCT4, DHX30, NFATC1, INSL3, EIF2B1, RPS14, IGBP1, TAF6L, TSN, CD274, PGGT1B, UPF2, BTF3L4, RCE1, KHSRP,
BRD8, KYAT1, CBL, NUF2, TCF3, KLK6, ENOX1, PLAU, HMGB2, PATL1, DDX28, SUCLG2, METTL18, PEG10, RNF214, PAX8, DHX33, CDK2, CTSV, CCNK, C9orf40, PHAF1, ENGASE, FMN1, KLF5,
TOP2B, G3BP1, DGCR8, GET3, TGIF1, PLXNB2, USP9X, CAMK1D, KIAA0513, SLC7A5, LIN52, IST1, CDCA5, CDCA7L, CDR2, CYTH1, AK4, TTC39C, CMC4, HAUS6, CLCN7, SP2, SELENOF, NLN, ZNF446,
SLC19A1, FAM204A, ST3GAL2, UBA5, MAP2K3, MTSS1, PICALM, CROCC, CRYBG1, MBNL1, FKBP1A, ZNF622, PIKFYVE, BCAS1, SMARCC1, FDX1, ADAR, NDUFB1, CSNK1D, FLOT1, SNX12, CPD, HIP1, AMACR, MAP4K2,
TFAP4, AGTRAP, FLNA, OGFOD3, HIF1AN, CSGALNACT2, NCAPD2, STK39, PBRM1, TACSTD2, SRI, PPRC1, TOR3A, NDUFB11, IDH3A, KAT2A, ANXA6, BCL7A, HPRT1, RPP30, UBA1, ACTN1, AKAP1, LMBRD2, FBXO22,
MARCHF5, EARS2, NDUFB8, BCAR3, AMH, ISY1, TNFAIP8, FH, NEBL, RPL22, GMFB, NSD2, LSM1, RALBP1, CDC42, ME2, STX8, C3orf38, CASP9, VPS53, LDLR, CALR, RPS23, ARHGEF17, AKR1B15,
PIF1, RRAGC, CD58, TRAPPC1, YRDC, MYOF, PNISR, TRAPPC4, POLR2L, EFNB2, ANTXR2, ACP1, RPL4, PPIP5K2, CDK16, KIF21A, PUSL1, PRMT1, EML2, DUSP4, DLST, TAF15, CLK3, SH3BP5L, PHF5A,
CUL1, SEPTIN9, RDH14, DTNB, INPP1, SCIN, PHB1, SPTBN2, RNGTT, GNG12, FKBPL, BTN3A2, SLC17A5, TMEM238, HSPA1A, HSPB8, ALB, RPL18, IQGAP1, SRCAP, PYGO2, SETD3, ACBD7, CENPF, S100A11,
NFKBIE, ARNT, POC5, TP53I11, RAF1, SMG5, HDGF, CCDC50, MRPL10, CKAP2, RIC8A, ELOVL5, PAK6, CDC42BPA, EPB41L1, P4HB, MON2, MIGA1, KLC2, RNF145, HBA1, ARHGAP32, SLC12A6, SIVA1, HUS1,
KRT19, DSP, PSMD10, SDCBP2, SAR1B, RANBP3, HP1BP3, LRRC8D, YY1, UGT8, CMIP, SPAG7, PIAS4, ZNG1A, CHMP1B, FAM117A, MAP3K7, FBXO5, MAPK14, STING1, FDXR, IGF2R, AMOT, EPRS1, MSLN,
PHACTR4, DCAF7, MAP2, SPC24, KIF3B, PRC1, NDRG3, FNDC3A, KRT7, ICMT, ATM, PPM1A, PRDM15, EXTL3, TLE3, HADHA, TBC1D4, TANC1, RASSF5, STAT5B, CCL15, FBXO4, TRAFD1, CCZ1, SLC9A6,
STAMBPL1, OTX2, LANCL1, FASN, CDK8, CCDC88B, DNM2, SLC18A1, UBA3, DSG3, CEP350, ACYP1, PPIE, TIMELESS, SORBS1, JADE2, HELZ, ITPK1, C2orf76, UBAC1, AKNA, SDHC, ALOX5, TTLL12, IGFBP2,
ZNF740, KEAP1, ZMAT2, SAP30BP, PTBP2, CDH3, PGM2L1, SHANK2, PALD1, SETX, NNT, STRN3, RPL23A, UPF1, BAIAP2, SDC2, TEAD2, CSDE1, CEP85, YBX1, POLE, WDR13, GOLGB1, LAD1, SELENON,
TAF1C, DDX54, COG3, PCGF6, WDR82, LDHA

Gene list: SNU1079_BILIARY_TRACT
Intrahepatic Cholangiocarcinoma cell line (Cancer Cell Line Encyclopedia)
Link: https://depmap.org/portal/cell_line/SNU1079_BILIARY_TRACT
